GOBP_STRIATED_MUSCLE_CELL_APOPTOTIC_PROCESS
Homo sapiens, MSigDB 2026.2.Hs, GO biological process

striated muscle cell apoptotic process

Exact source: GO:0010658

Members (52):
- MIR320A (microRNA 320a)
- SIRT4 (sirtuin 4)
- ADCY10 (adenylate cyclase 10)
- NOL3 (nucleolar protein 3)
- BMP7 (bone morphogenetic protein 7)
- MIR106B (microRNA 106b)
- LTK (leukocyte receptor tyrosine kinase)
- MIR19B1 (microRNA 19b-1)
- MIR16-1 (microRNA 16-1)
- MIR133A1 (microRNA 133a-1)
- NRG1 (neuregulin 1)
- JAK2 (Janus kinase 2)
- SIRT5 (sirtuin 5)
- PDPK1 (3-phosphoinositide dependent protein kinase 1)
- MIR19A (microRNA 19a)
- GPR35 (G protein-coupled receptor 35)
- NACA (nascent polypeptide associated complex subunit alpha)
- CAMK2A (calcium/calmodulin dependent protein kinase II alpha)
- MIR30E (microRNA 30e)
- MIR195 (microRNA 195)
- NOTCH1 (notch receptor 1)
- GATA4 (GATA binding protein 4)
- HSPB6 (heat shock protein family B (small) member 6)
- HAND2 (heart and neural crest derivatives expressed 2)
- MIR145 (microRNA 145)
- MIR34A (microRNA 34a)
- NKX2-5 (NK2 homeobox 5)
- NUPR1 (nuclear protein 1, transcriptional regulator)
- PPP1R10 (protein phosphatase 1 regulatory subunit 10)
- POU4F2 (POU class 4 homeobox 2)
- AMBRA1 (autophagy and beclin 1 regulator 1)
- MIR20A (microRNA 20a)
- PAX8 (paired box 8)
- MIR17 (microRNA 17)
- MIR199A1 (microRNA 199a-1)
- CFLAR (CASP8 and FADD like apoptosis regulator)
- ADRB2 (adrenoceptor beta 2)
- ADRB1 (adrenoceptor beta 1)
- APAF1 (apoptotic peptidase activating factor 1)
- ATP5IF1 (ATP synthase inhibitory factor subunit 1)
- CTF1 (cardiotrophin 1)
- MIR24-1 (microRNA 24-1)
- MDK (midkine)
- CAPN2 (calpain 2)
- NFE2L2 (NFE2 like bZIP transcription factor 2)
- MIR21 (microRNA 21)
- HSP90AA1 (heat shock protein 90 alpha family class A member 1)
- BAG3 (BAG cochaperone 3)
- CAMK2D (calcium/calmodulin dependent protein kinase II delta)
- SMAD4 (SMAD family member 4)
- PTPN1 (protein tyrosine phosphatase non-receptor type 1)
- BNIP3 (BCL2 interacting protein 3)
